Gene class: Parkinson disease
Species: Homo sapiens
Database: Human Protein Atlas

Genes (26):
- TH (tyrosine hydroxylase)
- EIF4G1 (eukaryotic translation initiation factor 4 gamma 1)
- RAB32 (RAB32, member RAS oncogene family)
- SNCA (synuclein alpha)
- PRKN (parkin RBR E3 ubiquitin protein ligase)
- VPS13C (vacuolar protein sorting 13 homolog C)
- VPS35 (VPS35 retromer complex component)
- DNAJC6 (DnaJ heat shock protein family (Hsp40) member C6)
- CHCHD2 (coiled-coil-helix-coiled-coil-helix domain containing 2)
- RAB39B (RAB39B, member RAS oncogene family)
- SNCAIP (synuclein alpha interacting protein)
- UCHL1 (ubiquitin C-terminal hydrolase L1)
- PTPA (protein phosphatase 2 phosphatase activator)
- PINK1 (PTEN induced kinase 1)
- FBXO7 (F-box protein 7)
- LRRK2 (leucine rich repeat kinase 2)
- PLA2G6 (phospholipase A2 group VI)
- TMEM175 (transmembrane protein 175)
- PARK7 (Parkinsonism associated deglycase)
- GBA1 (glucosylceramidase beta 1)
- SYNJ1 (synaptojanin 1)
- HTRA2 (HtrA serine peptidase 2)
- PSAP (prosaposin)
- GIGYF2 (GRB10 interacting GYF protein 2)
- TMEM230 (transmembrane protein 230)
- DNAJC13 (DnaJ heat shock protein family (Hsp40) member C13)
